Organism: Homo sapiens
Source: Harmonizome dataset HuBMAP ASCT+B Annotations
Set type: cell type
Association: gene-cell type associations from curated genetic association studies
Measurement: association by various assays and literature curation

Genes (9):
- ACTA2 (actin alpha 2, smooth muscle)
- ADRA1A (adrenoceptor alpha 1A)
- LDB3 (LIM domain binding 3)
- MCAM (melanoma cell adhesion molecule)
- MYH11 (myosin heavy chain 11)
- NTRK3 (neurotrophic receptor tyrosine kinase 3)
- RGS6 (regulator of G protein signaling 6)
- SMN1 (survival of motor neuron 1, telomeric)
- VIM (vimentin)

Gene set: Kidney_CT1_Vascular Smooth Muscle Cell
Link: http://purl.obolibrary.org/obo/CL_0019018
